Organism: Homo sapiens
Source: Human Phenotype Ontology gene annotations

Genes with this phenotype in their diseases (2):
- GALNS (galactosamine (N-acetyl)-6-sulfatase): mucopolysaccharidosis type 4A (OMIM:253000)
- GLB1 (galactosidase beta 1): mucopolysaccharidosis type 4B (OMIM:253010)

Phenotype: Constricted iliac wing
Identifier: HP:0003277
Synonyms: Constricted iliac wings
Parent terms: is a Abnormal iliac wing morphology
